Organism: Drosophila melanogaster
Source: Alliance of Genome Resources curated wild-type expression

Genes expressed here (3):
- CG2162 (uncharacterized protein): (adult stage, in situ reporter) PMID:20139975
- kra (krasavietz): (adult stage, in situ reporter) PMID:21414896
- Sxl (Sex lethal): (adult stage, in situ reporter) PMID:19055770

Structure: cholinergic local interneuron of the adult antennal lobe
Any antennal lobe local neuron (FBbt:00052874) that overlaps some adult (FBbt:00003004) and is capable of some acetylcholine secretion, neurotransmission (GO:0014055).
Identifier: FBbt:00007403
Synonyms: AL-LNC; cholinergic adult AL LN; LNC
Parent terms: is a adult antennal lobe local neuron; is a adult cholinergic neuron
